Pathway: Valine, Leucine, and Isoleucine Degradation
Species: Mus musculus
Database: PathWhiz, Enrichment Map gene sets
Identifier: PW000051
Note: members projected from human orthologs

Genes (28):
- Pccb (propionyl Coenzyme A carboxylase, beta polypeptide)
- Mccc2 (methylcrotonoyl-Coenzyme A carboxylase 2 (beta))
- Acat1 (acetyl-Coenzyme A acetyltransferase 1)
- Acaa2 (acetyl-CoA acyltransferase 2)
- Ivd (isovaleryl coenzyme A dehydrogenase)
- Oxct1 (3-oxoacid CoA transferase 1)
- Acadsb (acyl-Coenzyme A dehydrogenase, short/branched chain)
- Bckdhb (branched chain ketoacid dehydrogenase E1, beta polypeptide)
- Echs1 (enoyl Coenzyme A hydratase, short chain, 1, mitochondrial)
- Aldh6a1 (aldehyde dehydrogenase family 6, subfamily A1)
- Auh (AU RNA binding protein/enoyl-coenzyme A hydratase)
- Dld (dihydrolipoamide dehydrogenase)
- Aldh2 (aldehyde dehydrogenase 2, mitochondrial)
- Acadm (acyl-Coenzyme A dehydrogenase, medium chain)
- Bckdha (branched chain ketoacid dehydrogenase E1, alpha polypeptide)
- Hmgcl (3-hydroxy-3-methylglutaryl-Coenzyme A lyase)
- Hsd17b10 (hydroxysteroid (17-beta) dehydrogenase 10)
- Dbt (dihydrolipoamide branched chain transacylase E2)
- Abat (4-aminobutyrate aminotransferase)
- Mccc1 (methylcrotonoyl-Coenzyme A carboxylase 1 (alpha))
- Acads (acyl-Coenzyme A dehydrogenase, short chain)
- Aox1 (aldehyde oxidase 1)
- Hibadh (3-hydroxyisobutyrate dehydrogenase)
- Bcat1 (branched chain aminotransferase 1, cytosolic)
- Hibch (3-hydroxyisobutyryl-Coenzyme A hydrolase)
- Hmgcs2 (3-hydroxy-3-methylglutaryl-Coenzyme A synthase 2)
- Acad8 (acyl-Coenzyme A dehydrogenase family, member 8)
- Pcca (propionyl-Coenzyme A carboxylase, alpha polypeptide)
